Organism: Mus musculus
Source: miEAA, miRTarBase mature

microRNAs (4):
mmu-miR-155-5p, mmu-miR-17-5p, mmu-miR-297a-5p, mmu-miR-34b-5p

microRNA set: Brwd1
